Organism: Homo sapiens
Source: HGNC gene groups

Members (59):
ZC3HAV1, TIPARP, RBM26, LENG9, ZC3H12A, ZC3H3, PARP12, U2AF1L4, ZFP36, ZRSR2, RNF113B, MKRN2, ZC3H8, ZC3H11D, MKRN3, RC3H1, TOE1, ZC3H7B, TRMT1, RBM27, ZC3H14, RBM22, UNKL, RC3H2, UNK,
DUS3L, ZFP36L2, ZC3H18, CPSF4, ZC3H4, PPP1R10, MBNL1, ZC3H7A, ZC3H11B, MKRN1, ZC3H12B, HELZ, ZC3H11A, PRR3, ZC3H12D, ZC3H11C, DHX57, CNOT4, ZC3H10, RNF113A, ZMAT5, MBNL2, MBNL3, PAN3, NUP42,
ZC3H12C, ZFP36L1, ZC3H6, ZC3H13, ZC3H15, HELZ2, U2AF1, ZGPAT, CPSF4L

Gene group: Zinc fingers CCCH-type (ZC3H)
Zinc finger proteins are generally thought of as DNA-binding transcription factors. However, certain classes of zinc finger proteins, such as CCCH zinc finger proteins, often function as RNA-binding proteins and regulate RNA metabolism. CCCH zinc finger proteins are characterized by one or more CCCH zinc finger domains containing three cysteines and a histidine. Although the functions of most CCCH zinc finger proteins remain obscure, emerging evidence suggests that some CCCH zinc finger proteins are involved in a broad range of biological processes that are associated with immune responses, including cytokine production, immune cell activation, immune homeostasis and antiviral innate immunity, as well as in regulation of cell differentiation and cancer cell growth. References: PMID:27990022.
Identifier: HGNC group 73
Parent terms: subgroup of Zinc fingers
